Disease: Moyamoya disease
Species: Homo sapiens
Database: Alliance of Genome Resources disease annotations
Description: A cerebral arterial disease characterized by constriction of certain arteries at the base of the brain. Blood flow is blocked by the constriction and also by blood clots.
Identifier: DOID:13099
Synonyms: cerebrovascular Moyamoya disease; classic Moyamoya disease; Moya Moya disease; Moyamoya syndrome; MYMY; progressive intracranial arterial occlusion
Parent terms: is a carotid artery disease; is a cerebral arterial disease; is a Arterial Occlusive Diseases
Evidence codes: IAGP association of genotype and phenotype; IEA electronic annotation

Associated genes (16):
- ACTA1 (actin alpha 1, skeletal muscle): implicated via orthology, IEA based on ACT1 (Sce)
- TIMP2 (TIMP metallopeptidase inhibitor 2): implicated, IAGP PMID:16723886
- HLA-A (major histocompatibility complex, class I, A): implicated, IAGP PMID:22234791
- RNF213 (ring finger protein 213): implicated, IAGP | implicated via orthology, IEA based on Rnf213 (Mmu)
- ACTBL2 (actin beta like 2): implicated via orthology, IEA based on ACT1 (Sce)
- ACTG2 (actin gamma 2, smooth muscle): implicated via orthology, IEA based on ACT1 (Sce)
- ACTG1 (actin gamma 1): implicated via orthology, IEA based on ACT1 (Sce)
- ACTC1 (actin alpha cardiac muscle 1): implicated via orthology, IEA based on ACT1 (Sce)
- PHACTR1 (phosphatase and actin regulator 1): implicated, IAGP PMID:32411507
- ACTA2 (actin alpha 2, smooth muscle): implicated, IAGP | implicated via orthology, IEA based on ACT1 (Sce)
- POTEKP (POTE ankyrin domain family member K, pseudogene): implicated via orthology, IEA based on ACT1 (Sce)
- GUCY1A1 (guanylate cyclase 1 soluble subunit alpha 1): implicated, IAGP
- ANO1 (anoctamin 1): implicated, IAGP
- NOS3 (nitric oxide synthase 3): implicated, IAGP
- ACTL7A (actin like 7A): implicated via orthology, IEA based on ACT1 (Sce)
- ACTB (actin beta): implicated via orthology, IEA based on ACT1 (Sce)
